# Surgical incision wound (morphologic abnormality)

Organism: Homo sapiens
Source: DisGeNET, all sources
Class: Acquired Abnormality

Score below 0.1, mostly text-mined (10):
- TRPV1 (transient receptor potential cation channel subfamily V member 1)
- ADORA2A (adenosine A2a receptor)
- DUSP6 (dual specificity phosphatase 6)
- MTOR (mechanistic target of rapamycin kinase)
- IL1B (interleukin 1 beta)
- IL6 (interleukin 6)
- TNF (tumor necrosis factor)
- VWF (von Willebrand factor)
- TKTL1 (transketolase like 1)
- TRPV4 (transient receptor potential cation channel subfamily V member 4)

UMLS: C3543005
